Set: 42-MG-BA
Species: Homo sapiens
Database: Enrichr library DepMap WG CRISPR Screens Sanger CellLines 2019
Set type: genes whose CRISPR knockout reduces the fitness of a cancer cell line
Resource: https://depmap.org/

Genes (282):
FAM133A SVIP RFC1 NSFL1C KIFBP ERVV-2 UGT1A8 MIX23 BTBD7 RANBP2 ALG13 HNRNPM HIBCH AIRIM MAP2K4 GULP1 ZNF212 TBCE LEKR1 ARL1 WDR73 MCMDC2 VN1R1 ARL5A HIKESHI
SURF6 CAND1 MANSC1 RPL10 MIPOL1 PNPLA8 MRPL30 NOP2 PSMG2 ACTR3 PSMC5 POC1B-GALNT4 DEFB129 RSPH10B FAR2 ISCA1 PGS1 CEP70 FRS2 EP300 PDGFRA CPSF4 CCDC148 VN1R2 HCAR1
EIF4E2 CETN2 TVP23C-CDRT4 BARD1 NCKAP1 DNAJC9 NANP STK4 VNN2 NOP53 EXOSC1 USP7 MRPL11 GOLGA6B LUC7L2 GTF2H4 TRIM49 VRK1 DNM1L BPTF RNF11 PCMTD2 UFC1 SEC22A SKAP2
F2R HIGD1A DNAAF10 ZNF480 FAAP24 INTS10 SPANXN4 UGT1A7 HEPN1 MSANTD4 GPX4 SERPINB6 DNAJC19 XRCC2 NFYB HNRNPA2B1 PRKAG1 NEK5 SUGT1 RASA4B PPP1R42 AGL ZNF501 PTK2 PIGW
XRN1 ABCA6 C2orf15 XRCC4 DEFB106B ERLN PLA2G10 PPP2R3C GTF2H3 CD9 SCAF1 OARD1 TIMM23 SERP1 PAIP1 PAPOLA PPP3CB SUCLA2 C1D CIMAP3 FAM133B NSMCE2 SYCP1 ZNF431 ARPC3
COX19 UBA5 CACNG6 ERCC6L ZNF98 EED FTSJ3 RBM44 DPY30 RRP36 ARFRP1 TAF13 HSP90B1 CLXN GNB1 CENATAC WDR74 CCDC91 KRTAP5-7 FNBP1 TMEFF2 DNAJB4 COX20 DCUN1D1 NOP9
IQCB1 HSCB HMGN2 EMC2 SLC25A40 PHGR1 FXN WDR55 COCH SPINK14 RBM11 ATP5F1C DIS3L2 GTF3C4 MLLT3 PITRM1 SLFN12L PPP1CA CDK2 MED1 NUP58 ARHGAP11A PARN GATAD1 ATP5MJ
MAGED4B PPP2R2A DDX3X IDI1 SNX6 PFDN4 TRIM37 CIMIP1 FAM91A1 DNAJB6 YWHAE NACA UBE2D2 DCTN4 STAG1 LYPLAL1 P4HA1 LEO1 H2AC12 CNTNAP3B SLITRK2 CDADC1 ZNF443 DROSHA CRIPT
CMTR1 ZNF486 RCOR1 SOCS5 TRAPPC13 KLF16 NDOR1 ICE2 POLR1D SUPT4H1 PAGE2 CFAP47 ERGIC2 KRTAP9-2 TMEM42 PRAMEF10 RSPH9 TIMM22 ZNHIT6 GTF3C5 LLPH PFDN1 CLCC1 UGT1A5 FRG2C
TIMM17A BRAT1 SPMIP10 TINAG LSM12 TIMM29 NDUFAB1 SNX13 BRD8 CKS2 ADAR MRE11 EMC1 ZNF43 PRDX3 LRRC37A3 MAJIN FANCL RGS13 VCX2 PPL IFIT5 UBE2N MRPL48 MIS18BP1
PDCD5 BBS12 ZNF143 PRKRIP1 ELP2 WDR46 CASP3 NDC1 CHCHD7 PDAP1 ITM2B PPP2R1B CARM1 LGI1 DTWD1 IFNA5 CCNT2 MGAT4A NAA16 GAPDH GLOD5 ZRANB2 ME1 ANKMY2 RNF103-CHMP3
LCE1C PPP6R2 NHLRC2 C19orf53 MTERF3 SSX3 SNTA1
